Organism: Homo sapiens
Source: TargetScanHuman 8.0
Method: default predictions from seed matches in 3' UTRs; a lower score predicts stronger repression

Cumulative weighted context++ score -0.4 or lower (78):
CREBZF CPNE8 ERBB4 PIK3R1 PLEKHA2 PNO1 DCAF12 PPP2R2A TP53BP2 ETV3 PAIP2 NAP1L5 SMARCA5 C11orf87 TSC22D3 TMSB15B SNCB AIDA TMCC1 SEC62 SRSF10 DCUN1D4 NTF3 PLCL2 RFX7
ZNF385A SOCS3 TFG MYBL1 BICDL1 PRUNE1 AGFG1 FOS MIER3 C3orf70 IRX5 VAPB WSB2 PAIP1 BEAN1 DCUN1D1 PPP3R1 NRK TCF12 NECTIN1 SBK1 CDKN1B PCMTD1 CLVS2 PHACTR4
MBD2 SNX4 HMBOX1 ATOSA KDR OSTM1 EIF5A2 SUN2 SCD5 NSMCE4A ZBTB37 ATAD2B CCT4 SYT10 AMMECR1 EIF3J GABRA1 RNF4 MIDN HECTD2 MYLIP ZFYVE16 PDCD10 KIT IRF2
TUBA1A FNIP2 CPEB3

Score from -0.4 to -0.2 (191):
ADAM22, AGO4, AKAP5, AMIGO1, ANGPTL2, ANKRD52, AP3M1, APPBP2, ARHGAP42, ARK2N, ASPH, ATP1B1, ATXN1, AXIN2, BAZ2B, BBC3, BEND4, BMF, BMI1, BRWD3, CAMKK1, CAND1, CASZ1, CCN1, CD4,
CDH2, CDKN1C, CHD7, CHSY1, CNOT2, CRKL, CTCF, DCAF7, DDIT4, DKK2, DMRT3, DNAJC14, DPP8, DYNC1LI2, DYRK1A, ECPAS, EGFR, EIF1, EML6, EMX2, ESR1, ETS1, FAM199X, FBXO28, FGF14,
FLJ00388, FMR1, FOXN2, FRK, FRRS1L, FRS2, GBX2, GGA2, GNAI3, GPM6A, GPR12, GPR68, GTF2B, GTF2E1, H3-3A, HIPK1, HNRNPA0, HNRNPA3, HNRNPH3, HOATZ, IKZF4, IL1RAPL1, IPO7, ITGB8, KBTBD8,
KCNK2, KCNQ3, KDSR, KHDRBS2, KIF16B, KLF7, KMT2C, KPNA1, LHX8, LINC02898, LRFN2, LYSMD1, MARCKS, MARK1, MDM4, MEGF9, MEX3A, MIA3, MITF, MSL1, MSL2, MYEF2, MYO10, NAP1L1, NAP1L2,
NDST3, NFATC3, NFYB, NIPAL4, NLK, NRG1, NXPH1, PANK3, PBX3, PCDHA1, PCDHA10, PCDHA11, PCDHA12, PCDHA13, PCDHA2, PCDHA3, PCDHA4, PCDHA5, PCDHA6, PCDHA7, PCDHA8, PCDHA9, PCDHAC1, PCDHAC2, PCGF3,
PDE3A, PDGFA, PHF2, PIEZO2, PKDCC, PLCXD3, PNRC2, POGZ, PPP1R15B, PPP6C, PTS, RAB1A, RALGAPA1, RBM24, RECK, REV1, REV3L, RFX3, RNPS1, RSBN1L, RUNX1T1, RUNX2, SEC23IP, SEMA6D, SH3BP4,
SKOR1, SKP1, SLC16A6, SLC25A37, SLITRK5, SOCS5, SOX10, SOX11, ST8SIA1, STMN1, STYX, TAOK1, TASOR, TBC1D22B, TCF7L2, TERF2, TFAP2A, THBS1, TIPARP, TOX, TRAM2, TRPC3, TRPS1, TTBK2, UBN2,
VASH1, VEZF1, VGLL4, WASF2, WDR37, WDR47, WEE1, WNK3, YWHAG, ZFAND5, ZFP36L2, ZFPM2, ZMYM2, ZNF518B, ZNF629, ZSWIM4

Score weaker than -0.2, or not scored (235):
BMERB1, FAM110B, RSRC2, NFATC2, CASP10, KMT2A, BRWD1, TRABD2B, FOXP1, TIMP2, SUGT1, FNDC3A, ALG6, MTMR2, NOVA1, SOCS7, GATA4, LMBR1, URI1, RREB1, DGKH, CD47, PTPMT1, CNOT6, NAA25,
INSYN2B, MTERF1, STX1B, IGSF3, OXA1L, MOSMO, PDIK1L, ELP4, MPRIP, STOX2, ARHGEF7, OIP5, PURA, CAMK1D, CHD8, INSIG1, CTIF, CDK8, SPPL3, FKBP9, FOXP2, SPTSSA, DCX, SNAP29, RIMS4,
MARF1, PDZRN4, TRPM3, HOXA7, COMMD3-BMI1, GRB10, KLHL24, CCDC88A, ANKIB1, CCDC171, KANSL1, ERBB3, CD2AP, LHFPL2, KPNA2, ELAVL2, FRAT2, SRSF2, PKIA, SH3PXD2B, MED1, RP11-766F14.2, ELK4, QKI, NBEAL1,
MAGI1, MBD5, HOOK3, DBNL, GALNT18, SHANK2, ARNT, DLG2, FBN2, TMEM132B, PTCHD1, MCTS1, MFN1, SOCS1, SRSF7, RNF44, SPATA2, USP49, KSR1, CAPRIN2, ARF4, POLR3E, SHISA9, ATP11B, NANOS1,
PPP2R5E, TCF3, ARID1A, LRRC14, SNX29, PACS2, CREB1, FNDC3B, GAB1, MXD1, GNAL, FAM120A, LIFR, LRRC34, WLS, TNRC6C, CBFB, NOP9, PITPNM2, PAK1, CMTM4, ANKHD1, C6orf120, OSBPL3, MEIS1,
ADAM11, SYNCRIP, UBE2N, RPH3A, SRPK2, GPR22, CTTN, GPBP1, AGPS, GRM1, BCL11B, MON2, ZDHHC17, ZNF652, RAB3GAP2, ZC3H6, CACNB4, YTHDC1, RIMS3, CDON, RGS17, LUC7L3, CBL, IGF1, MYT1L,
SHTN1, ITGB3, ZEB2, NUFIP2, PLXNC1, PLD5, RANBP10, TPM3, ETS2, HEG1, TLE3, SLC4A4, USP6NL, TBC1D19, PHF12, DICER1, PRR14L, MAP3K2, AAK1, PTPN3, FAM167A, COL4A4, SLC40A1, PTBP3, ARHGAP28,
AJAP1, SLAIN2, IGF2BP2, RND2, THRB, PTBP2, AKAP13, HCN4, MLLT6, NSUN4, GNAI2, FAT2, E2F2, WRN, DNAL1, RANBP2, ATG7, LLPH, PTGR3, SLC2A13, CDC5L, ZFHX3, SRCIN1, PAPOLG, PLEKHA6,
SPRED2, ANAPC16, NFAT5, TLNRD1, CYP7B1, S100PBP, AZI2, NGRN, TCF4, CDH4, LGALSL, VTI1A, CTDSPL2, TIMP3, BCL2L11, PLPPR1, NDFIP1, FIGN, SOX1, AGFG2, NIPBL, EIF4E3, SESN3, CUX2, FRY,
UBE2J1, KLHL18, TP53INP2, CXCR5, MAPK10, HIPK2, ZNF618, PEG3, HIPK3, YOD1

microRNA family: miR-221-3p/222-3p (seed GCUACAU)
Members: hsa-miR-221-3p AGCUACAUUGUCUGCUGGGUUUC; hsa-miR-222-3p AGCUACAUCUGGCUACUGGGU
